Term: retinal cone
Species: Homo sapiens
Database: TISSUES (Jensen lab), knowledge channel; confidence from 1 to 5
Description: The other light-sensitive cell type of the retina, that, unlike retinal rods, is differentially sensitive to particular wavelengths of light, and is important for colour vision. There are three types of cones, each type sensitive to red, green or blue. Present in large numbers in the fovea.
Identifier: BTO:0001036
Parent terms: is a photoreceptor cell
Aspect: BrendaTissueOBO

Genes annotated directly (3):
- OPN1LW (opsin 1, long wave sensitive): confidence 4, UniProtKB-RC
- OPN1MW2 (opsin 1, medium wave sensitive 2): confidence 4, UniProtKB-RC
- OPN1SW (opsin 1, short wave sensitive): confidence 4, UniProtKB-RC
